Cell type: Sympathoblast cell, Adrenal gland, Neuroblastoma
Species: Homo sapiens
Database: CellMarker 2.0
Papers: Single-nuclei transcriptomes from human adrenal gland reveal distinct cellular identities of low and high-risk neuroblastoma tumors. Nature communications 2021 (PMID 34493726)
Tissue: Adrenal gland
Condition: Neuroblastoma

Marker genes (1):
- PRPH (peripherin): experiment (PMID 34493726)
